# Oligodendrocyte progenitor cell, Cortex

Organism: Mus musculus
Source: CellMarker 2.0
Tissue: Cortex
Condition: normal

Marker genes (1):
- Pdgfra (platelet derived growth factor receptor, alpha polypeptide): experiment (PMID 31611697)

Cell Ontology: CL:0002453
Papers: High-throughput sequencing of the transcriptome and chromatin accessibility in the same cell. Nature biotechnology 2019 (PMID 31611697)
